microRNA set: interleukin-27-mediated signaling pathway
Species: Homo sapiens
Database: miEAA, miRPathDB GO Biological process mature

microRNAs (5):
- hsa-miR-125a-5p
- hsa-miR-223-3p
- hsa-miR-323a-3p
- hsa-miR-4720-3p
- hsa-miR-4804-3p
